Organism: Rattus norvegicus
Source: SMPDB, Enrichment Map gene sets
Note: members projected from human orthologs

Genes (1):
Egfr

Pathway: Cetuximab Action Pathway
Identifier: SMP0000474
